GO term: negative regulation of single stranded viral RNA replication via double stranded DNA intermediate
Species: Canis lupus familiaris
Database: Gene Ontology annotations
Description: Any process that stops, prevents, or reduces the frequency, rate or extent of single stranded viral RNA replication via double stranded DNA intermediate.
Identifier: GO:0045869
Synonyms: down regulation of retroviral genome replication; down-regulation of retroviral genome replication; downregulation of retroviral genome replication; negative regulation of retroviral genome replication
Parent terms: is a negative regulation of viral genome replication; is a regulation of single stranded viral RNA replication via double stranded DNA intermediate; is a negative regulation of RNA biosynthetic process
Regulates: negatively regulates single stranded viral RNA replication via double stranded DNA intermediate
Aspect: biological process
Evidence codes: IBA biological aspect of ancestor; IEA electronic annotation

Genes annotated directly (4):
- APOBEC3Z3 (apolipoprotein B mRNA editing enzyme, catalytic polypeptide-like 3Z3): involved in, IBA; IEA
- AICDA (activation induced cytidine deaminase): involved in, IBA; IEA
- APOBEC3Z1 (apolipoprotein B mRNA editing enzyme, catalytic polypeptide-like 3Z1): involved in, IBA; IEA
- INPP5K (inositol polyphosphate-5-phosphatase K): involved in, IEA
